Organism: Homo sapiens
Source: miEAA, NPInter mature

microRNAs (76):
hsa-miR-192-3p, hsa-miR-485-3p, hsa-miR-514b-3p, hsa-miR-379-3p, hsa-miR-570-3p, hsa-miR-514a-3p, hsa-miR-222-3p, hsa-miR-212-3p, hsa-miR-425-3p, hsa-miR-670-3p, hsa-miR-3074-3p, hsa-miR-513a-3p, hsa-miR-205-3p, hsa-miR-4261, hsa-miR-132-3p, hsa-miR-3183, hsa-miR-223-3p, hsa-miR-3202, hsa-miR-130a-3p, hsa-miR-129-2-3p, hsa-miR-625-3p, hsa-miR-302d-3p, hsa-miR-23b-3p, hsa-miR-100-3p, hsa-miR-411-3p,
hsa-miR-34c-3p, hsa-miR-4275, hsa-miR-1305, hsa-miR-578, hsa-miR-328-3p, hsa-miR-151a-3p, hsa-miR-410-3p, hsa-miR-126-3p, hsa-miR-590-3p, hsa-miR-556-3p, hsa-miR-1246, hsa-miR-627-5p, hsa-miR-136-3p, hsa-miR-1290, hsa-miR-374b-3p, hsa-miR-302c-3p, hsa-miR-921, hsa-miR-141-3p, hsa-miR-34b-3p, hsa-miR-526b-3p, hsa-miR-4310, hsa-miR-3174, hsa-miR-335-3p, hsa-miR-1226-3p, hsa-miR-2052,
hsa-miR-23a-3p, hsa-miR-607, hsa-miR-599, hsa-miR-215-5p, hsa-miR-655-3p, hsa-miR-155-3p, hsa-miR-1224-3p, hsa-miR-2054, hsa-miR-138-2-3p, hsa-miR-606, hsa-miR-591, hsa-miR-4282, hsa-miR-194-5p, hsa-miR-574-3p, hsa-miR-494-3p, hsa-miR-302b-3p, hsa-miR-380-3p, hsa-miR-613, hsa-miR-374a-3p, hsa-miR-551b-3p, hsa-miR-1248, hsa-miR-3163, hsa-miR-1911-3p, hsa-miR-581, hsa-miR-147a,
hsa-miR-944

microRNA set: NDUFA5
